non-motile cilium membrane
Canis lupus familiaris, Gene Ontology annotations

The portion of the plasma membrane surrounding a non-motile cilium.

Identifier: GO:0098804
Parent terms: is a ciliary membrane; part of non-motile cilium
Aspect: cellular component
Evidence codes: IEA electronic annotation

Genes annotated directly (7):
- SMO (smoothened, frizzled class receptor): is active in, IEA | located in, IEA
- CNGA2 (cyclic nucleotide gated channel subunit alpha 2): located in, IEA
- ADCY3 (adenylate cyclase 3): is active in, IEA
- CNGB1 (cyclic nucleotide gated channel subunit beta 1): located in, IEA
- GRK2 (G protein-coupled receptor kinase 2): is active in, IEA
- MC4R (melanocortin 4 receptor): is active in, IEA
- CNGA4 (cyclic nucleotide gated channel subunit alpha 4): located in, IEA
